# PMC7674452-41598 2020 76891 MOESM1 ESM.xlsx-Enrichment Down-Reg genes-Unnamed 25

Organism: Homo sapiens
Source: Enrichr library Rummagene signatures
Set type: gene sets mined from supplementary tables of open-access papers
Resource: https://rummagene.com/

Labelled down (18):
KIFAP3, ATP1B1, ARHGEF9, CKAP4, TUBB4B, SNCA, PEX19, INPP4A, DNM3, ZWINT, PLCB1, VAMP4, DNM1, NDUFA5, PFKM, KCND3, PRKAR1A, SEH1L

Study: PMC7674452
